# Infantile nephronophthisis ORPHA:93591

Organism: Homo sapiens
Source: Enrichr library Orphanet Augmented 2021
Set type: genes associated with a disease
Resource: http://www.orphadata.org/

Genes (107):
- ALMS1 (ALMS1 centrosome and basal body associated protein)
- ANAPC1 (anaphase promoting complex subunit 1)
- ANKRD17 (ankyrin repeat domain 17)
- ANKRD26 (ankyrin repeat domain 26)
- ANKRD36 (ankyrin repeat domain 36)
- ANKS6 (ankyrin repeat and sterile alpha motif domain containing 6)
- AQR (aquarius intron-binding spliceosomal factor)
- ASCC3 (activating signal cointegrator 1 complex subunit 3)
- BCLAF1 (BCL2 associated transcription factor 1)
- BDP1 (BDP1 general transcription factor IIIB subunit)
- BIRC6 (baculoviral IAP repeat containing 6)
- BPTF (bromodomain PHD finger transcription factor)
- BTAF1 (B-TFIID TATA-box binding protein associated factor 1)
- CCAR1 (cell division cycle and apoptosis regulator 1)
- CCDC14 (coiled-coil domain containing 14)
- CEP192 (centrosomal protein 192)
- CEP290 (centrosomal protein 290)
- CEP295 (centrosomal protein 295)
- CEP83 (centrosomal protein 83)
- CHD6 (chromodomain helicase DNA binding protein 6)
- CHD9 (chromodomain helicase DNA binding protein 9)
- CPLANE1 (ciliogenesis and planar polarity effector complex subunit 1)
- CSPP1 (centrosome and spindle pole associated protein 1)
- DMTF1 (cyclin D binding myb like transcription factor 1)
- EDRF1 (erythroid differentiation regulatory factor 1)
- ERCC6L2 (ERCC excision repair 6 like 2)
- GIGYF2 (GRB10 interacting GYF protein 2)
- HACE1 (HECT domain and ankyrin repeat containing E3 ubiquitin protein ligase 1)
- ICE1 (interactor of little elongation complex ELL subunit 1)
- ICE2 (interactor of little elongation complex ELL subunit 2)
- IFT80 (intraflagellar transport 80)
- INVS (inversin)
- KIAA0586 (KIAA0586)
- KRIT1 (KRIT1 ankyrin repeat containing)
- MATR3 (matrin 3)
- MDN1 (midasin AAA ATPase 1)
- MGA (MAX dimerization protein MGA)
- MIB1 (MIB E3 ubiquitin protein ligase 1)
- MLLT10 (MLLT10 histone lysine methyltransferase DOT1L cofactor)
- MPHOSPH9 (M-phase phosphoprotein 9)
- MTR (5-methyltetrahydrofolate-homocysteine methyltransferase)
- MYO9A (myosin IXA)
- MYSM1 (Myb like, SWIRM and MPN domains 1)
- NAA25 (N-alpha-acetyltransferase 25, NatB auxiliary subunit)
- NEK8 (NIMA related kinase 8)
- NHLRC2 (NHL repeat containing 2)
- NKTR (natural killer cell triggering receptor)
- NPHP3 (nephrocystin 3)
- PARGP1 (PARG pseudogene 1)
- PAXBP1 (PAX3 and PAX7 binding protein 1)
- PCM1 (pericentriolar material 1)
- PEX1 (peroxisomal biogenesis factor 1)
- PHF3 (PHD finger protein 3)
- PHIP (PHIP subunit of CUL4-Ring ligase complex)
- PMS1 (PMS1 homolog 1, mismatch repair system component)
- PTCD3 (pentatricopeptide repeat domain 3)
- RANBP2 (RAN binding protein 2)
- RBM12B (RNA binding motif protein 12B)
- RBM26 (RNA binding motif protein 26)
- RBM28 (RNA binding motif protein 28)
- REV3L (REV3 like, DNA directed polymerase zeta catalytic subunit)
- RIF1 (replication timing regulatory factor 1)
- RPGRIP1L (RPGRIP1 like)
- SCAF8 (SR-related CTD associated factor 8)
- SENP6 (SUMO specific peptidase 6)
- SHPRH (SNF2 histone linker PHD RING helicase)
- SKIC3 (SKI3 subunit of superkiller complex)
- SMARCAD1 (SNF2 related chromatin remodeling ATPase with DExD box 1)
- SMC5 (structural maintenance of chromosomes 5)
- SMC6 (structural maintenance of chromosomes 6)
- SMG1 (SMG1 nonsense mediated mRNA decay associated PI3K related kinase)
- SPICE1 (spindle and centriole associated protein 1)
- SREK1 (splicing regulatory glutamic acid and lysine rich protein 1)
- STXBP4 (syntaxin binding protein 4)
- TAF1 (TATA-box binding protein associated factor 1)
- TASOR2 (transcription activation suppressor family member 2)
- TBC1D32 (TBC1 domain family member 32)
- TCERG1 (transcription elongation regulator 1)
- TET1 (tet methylcytosine dioxygenase 1)
- THOC2 (THO complex subunit 2)
- TNRC6A (trinucleotide repeat containing adaptor 6A)
- TPR (translocated promoter region, nuclear basket protein)
- TRPM7 (transient receptor potential cation channel subfamily M member 7)
- TTC21B (tetratricopeptide repeat domain 21B)
- U2SURP (U2 snRNP associated SURP domain containing)
- UBN2 (ubinuclein 2)
- UBR5 (ubiquitin protein ligase E3 component n-recognin 5)
- USP34 (ubiquitin specific peptidase 34)
- USP45 (ubiquitin specific peptidase 45)
- UTP20 (UTP20 small subunit processome component)
- VPS13A (vacuolar protein sorting 13 homolog A)
- WDR19 (WD repeat domain 19)
- WDR27 (WD repeat domain 27)
- WRN (WRN RecQ like helicase)
- ZC3H14 (zinc finger CCCH-type containing 14)
- ZGRF1 (zinc finger GRF-type containing 1)
- ZMYM2 (zinc finger MYM-type containing 2)
- ZMYM4 (zinc finger MYM-type containing 4)
- ZNF423 (zinc finger protein 423)
- ZNF451 (zinc finger protein 451)
- ZNF507 (zinc finger protein 507)
- ZNF621 (zinc finger protein 621)
- ZNF638 (zinc finger protein 638)
- ZNF644 (zinc finger protein 644)
- ZNF678 (zinc finger protein 678)
- ZRANB3 (zinc finger RANBP2-type containing 3)
- ZZZ3 (zinc finger ZZ-type containing 3)
